Organism: Schizosaccharomyces pombe
Source: Gene Ontology annotations
Aspect: biological process
Evidence codes: IBA biological aspect of ancestor; ISS sequence or structural similarity

Genes annotated directly (1):
- glm2 (ubiquitin-protein transferase inhibitor Glm2): involved in, ISS; IBA

Further genes annotated to more specific terms (12):
- ofd1 (2-oxoglutarate and Fe(2+) dioxygenase domain-containing protein 1)
- slp1 (ubiquitin ligase Slp1)
- tor2 (TORC1 serine/threonine protein kinase Tor2)
- cig1 (G1/S-specific B-type cyclin Cig1)
- fzr3 (meiotic fizzy-related APC coactivator Fzr3)
- rum1 (CDK inhibitor Rum1)
- mfr1 (ubiquitin ligase Mfr1)
- fzr2 (meiotic fizzy-related APC coactivator Fzr2)
- cdc2 (cyclin-dependent protein kinase Cdk1/Cdc2)
- SPOM_SPAC17C9.11C (zf-C2H2 type zinc finger protein/UBA domain protein)
- srw1 (substrate-specific mitotic G1 APC coactivator Srw1/Ste9)
- rrp2 (DNA translocase/ SUMO-targeted ubiquitin ligase E3)

GO term: regulation of proteasomal ubiquitin-dependent protein catabolic process
Any process that modulates the frequency, rate or extent of the breakdown of a protein or peptide by hydrolysis of its peptide bonds, initiated by the covalent attachment of ubiquitin, and mediated by the proteasome.
Identifier: GO:0032434
Parent terms: is a regulation of proteasomal protein catabolic process; is a regulation of ubiquitin-dependent protein catabolic process
Regulates: regulates proteasome-mediated ubiquitin-dependent protein catabolic process
Child terms with annotated genes: negative regulation of proteasomal ubiquitin-dependent protein catabolic process (3); positive regulation of proteasomal ubiquitin-dependent protein catabolic process (10); regulation of anaphase-promoting complex-dependent catabolic process (6)
